Transcription factor: MYC (MYC proto-oncogene, bHLH transcription factor) (part 3 of 5)
Species: Homo sapiens
Database: TFLink, small-scale evidence

Targets, continued:
- GSK3B: chromatin immunoprecipitation assay, inferred by curator [GTRD, HTRI, ReMap, TRED]; PMID 29126285, 12695333, 27924024, 17202159, 22900683
- SLC43A1: chromatin immunoprecipitation assay, inferred by curator [GTRD, ReMap, TRED]; PMID 29126285, 27924024, 17202159
- PREP: chromatin immunoprecipitation assay, inferred by curator [GTRD, ReMap, TRED]; PMID 29126285, 27924024, 17202159
- MST1 (macrophage stimulating 1): chromatin immunoprecipitation assay, inferred by curator [GTRD, HTRI, ReMap, TRED, TRRUST]; PMID 29126285, 12695333, 27924024, 17202159, 29087512, 24499724 and 1 more
- RRP9: chromatin immunoprecipitation assay, inferred by curator [GTRD, ReMap, TRED]; PMID 29126285, 27924024, 17202159
- YWHAH (tyrosine 3-monooxygenase/tryptophan 5-monooxygenase activation protein eta): chromatin immunoprecipitation assay, inferred by curator [GTRD, ReMap, TRED]; PMID 29126285, 27924024, 17202159
- TFRC: chromatin immunoprecipitation assay, inferred by curator [GTRD, HTRI, ReMap, TFactS_via_DoRothea, TRED, TRRUST]; PMID 29126285, 12695333, 16466700, 22761861, 27924024, 17202159 and 3 more
- RUVBL2: chromatin immunoprecipitation assay, inferred by curator [GTRD, ReMap, TFactS_via_DoRothea]; PMID 22761861, 11983916, 29126285, 27924024
- ZNF85: chromatin immunoprecipitation assay, inferred by curator [GTRD, TRED]; PMID 27924024, 17202159
- DFFA: chromatin immunoprecipitation assay, inferred by curator [GTRD, HTRI, ReMap, TRED]; PMID 29126285, 12747840, 18500556, 27924024, 17202159, 22900683
- PSMC5: chromatin immunoprecipitation assay, inferred by curator [GTRD, ReMap, TRED]; PMID 29126285, 27924024, 17202159
- GRK4: chromatin immunoprecipitation assay, inferred by curator [GTRD, ReMap, TRED]; PMID 29126285, 27924024, 17202159
- CCND2: chromatin immunoprecipitation assay, inferred by curator [GTRD, ReMap, TFactS_via_DoRothea, TRED, TRRUST]; PMID 29126285, 21790895, 9339900, 22761861, 27924024, 17202159 and 2 more
- STK4: chromatin immunoprecipitation assay, inferred by curator [GTRD, ReMap, TRED, TRRUST]; PMID 29126285, 27924024, 17202159, 29087512, 24499724
- PTPRF: chromatin immunoprecipitation assay, inferred by curator [GTRD, ReMap, TRED]; PMID 29126285, 27924024, 17202159
- MAFF: chromatin immunoprecipitation assay, inferred by curator [GTRD, ReMap, TRED]; PMID 29126285, 27924024, 17202159
- AMPD2: chromatin immunoprecipitation assay, inferred by curator [GTRD, HTRI, ReMap, TRED]; PMID 29126285, 12695333, 27924024, 17202159, 22900683
- KHSRP: chromatin immunoprecipitation assay, inferred by curator [GTRD, ReMap, TRED]; PMID 29126285, 27924024, 17202159
- BCAT1: chromatin immunoprecipitation assay, inferred by curator [GTRD, ReMap, TRED]; PMID 29126285, 27924024, 17202159
- POLR2F: chromatin immunoprecipitation assay, inferred by curator [GTRD, ReMap, TFactS_via_DoRothea]; PMID 22761861, 11983916, 29126285, 27924024
- LMX1B: chromatin immunoprecipitation assay, inferred by curator [GTRD, HTRI, ReMap, TRED]; PMID 29126285, 12747840, 27924024, 17202159, 22900683
- ING1: chromatin immunoprecipitation assay, inferred by curator [GTRD, ReMap, TRED]; PMID 29126285, 27924024, 17202159
- RXRB: chromatin immunoprecipitation assay, inferred by curator [GTRD, ReMap, TRED]; PMID 29126285, 27924024, 17202159
- MBNL1: chromatin immunoprecipitation assay, inferred by curator [GTRD, ReMap, TRED]; PMID 29126285, 27924024, 17202159
- VDAC2: chromatin immunoprecipitation assay, inferred by curator [GTRD, ReMap, TRED]; PMID 29126285, 27924024, 17202159
- UBXN8: chromatin immunoprecipitation assay, inferred by curator [GTRD, TRED]; PMID 27924024, 17202159
- ATM: chromatin immunoprecipitation assay, inferred by curator [GTRD, ReMap, TRED]; PMID 29126285, 27924024, 17202159
- ST3GAL1: chromatin immunoprecipitation assay, inferred by curator [GTRD, ReMap, TRRUST]; PMID 29087512, 29126285, 27924024, 22547830
- TYMP: chromatin immunoprecipitation assay, inferred by curator [GTRD, ReMap, TRED]; PMID 29126285, 27924024, 17202159
- HLA-DPB1: chromatin immunoprecipitation assay, inferred by curator [GTRD, TRED]; PMID 27924024, 17202159
- ZNF410: chromatin immunoprecipitation assay, inferred by curator [GTRD, ReMap, TRED]; PMID 29126285, 27924024, 17202159
- ATF7: chromatin immunoprecipitation assay, inferred by curator [GTRD, HTRI, ReMap, TRED]; PMID 29126285, 12695333, 27924024, 17202159, 22900683
- EXOSC1: chromatin immunoprecipitation assay, inferred by curator [GTRD, ReMap, TRED]; PMID 29126285, 27924024, 17202159
- MTDH: chromatin immunoprecipitation assay, inferred by curator [GTRD, ReMap, TRRUST]; PMID 29087512, 17088530, 29126285, 27924024
- ARID4A: chromatin immunoprecipitation assay, inferred by curator [GTRD, ReMap, TRED]; PMID 29126285, 27924024, 17202159
- LTB: chromatin immunoprecipitation assay, inferred by curator [GTRD, HTRI, TRED]; PMID 17202159, 27924024, 12695333, 22900683
- KIAA1586: chromatin immunoprecipitation assay, inferred by curator [GTRD, HTRI, ReMap, TRED]; PMID 29126285, 12747840, 27924024, 17202159, 22900683
- SCD: chromatin immunoprecipitation assay, inferred by curator [GTRD, ReMap, TRED]; PMID 29126285, 27924024, 17202159
- SLC2A4: chromatin immunoprecipitation assay, inferred by curator [GTRD, HTRI, ReMap, TRED]; PMID 29126285, 12695333, 27924024, 17202159, 22900683
- PPAT: chromatin immunoprecipitation assay, inferred by curator [GTRD, HTRI, ReMap, TFactS_via_DoRothea, TRED]; PMID 29126285, 12695333, 22761861, 27924024, 17202159, 22900683 and 1 more
- SFXN3: chromatin immunoprecipitation assay, inferred by curator [GTRD, HTRI, ReMap, TRED]; PMID 29126285, 12747840, 27924024, 17202159, 22900683
- EIF5: chromatin immunoprecipitation assay, inferred by curator [GTRD, ReMap, TFactS_via_DoRothea]; PMID 22761861, 11983916, 29126285, 27924024
- GOLPH3: chromatin immunoprecipitation assay, inferred by curator [GTRD, HTRI, ReMap, TRED]; PMID 29126285, 12747840, 27924024, 17202159, 22900683
- STX10: chromatin immunoprecipitation assay, inferred by curator [GTRD, ReMap, TRED]; PMID 29126285, 27924024, 17202159
- EIF2S1: chromatin immunoprecipitation assay, inferred by curator [GTRD, ReMap, TRED]; PMID 29126285, 27924024, 17202159
- ZFP36L1: chromatin immunoprecipitation assay, inferred by curator [GTRD, HTRI, ReMap, TFactS_via_DoRothea, TRED]; PMID 29126285, 12747840, 22761861, 27924024, 17202159, 22900683
- CBFB (core-binding factor subunit beta): chromatin immunoprecipitation assay, inferred by curator [GTRD, ReMap, TRRUST]; PMID 9064279, 29087512, 29126285, 27924024
- PLOD3: chromatin immunoprecipitation assay, inferred by curator [GTRD, ReMap, TRED]; PMID 29126285, 27924024, 17202159
- APBA3: chromatin immunoprecipitation assay, inferred by curator [GTRD, ReMap, TRED]; PMID 29126285, 27924024, 17202159
- NIT1: chromatin immunoprecipitation assay, inferred by curator [GTRD, HTRI, ReMap, TRED]; PMID 29126285, 12695333, 27924024, 17202159, 22900683
- CASP8AP2: chromatin immunoprecipitation assay, inferred by curator [HTRI, TRED]; PMID 17202159, 12747840, 22900683
- COPS2: chromatin immunoprecipitation assay, inferred by curator [GTRD, ReMap, TRED]; PMID 29126285, 27924024, 17202159
- PYCR1: chromatin immunoprecipitation assay, inferred by curator [GTRD, ReMap, TRED]; PMID 29126285, 27924024, 17202159
- DDX11: chromatin immunoprecipitation assay, inferred by curator [GTRD, HTRI, ReMap, TRED]; PMID 29126285, 12747840, 27924024, 17202159, 22900683
- MGST1: chromatin immunoprecipitation assay, inferred by curator [GTRD, HTRI, ReMap, TFactS_via_DoRothea, TRED]; PMID 29126285, 11983916, 12695333, 22761861, 27924024, 17202159 and 2 more
- MAGEA3: chromatin immunoprecipitation assay, inferred by curator [HTRI, TRED]; PMID 17202159, 12695333, 22900683
- NDUFB5 (NADH:ubiquinone oxidoreductase subunit B5): chromatin immunoprecipitation assay, inferred by curator [GTRD, ReMap, TRED]; PMID 29126285, 27924024, 17202159
- ACYP2 (acylphosphatase 2): chromatin immunoprecipitation assay, inferred by curator [GTRD, HTRI, ReMap, TRED]; PMID 29126285, 12747840, 27924024, 17202159, 22900683
- PSMB1: chromatin immunoprecipitation assay, inferred by curator [GTRD, HTRI, ReMap, TRED]; PMID 29126285, 12695333, 27924024, 17202159, 22900683
- STAT6: chromatin immunoprecipitation assay, inferred by curator [GTRD, HTRI, ReMap, TRED]; PMID 29126285, 12695333, 27924024, 17202159, 22900683
- MAP2K5: chromatin immunoprecipitation assay, inferred by curator [GTRD, ReMap, TRED]; PMID 29126285, 27924024, 17202159
- BRCA2: chromatin immunoprecipitation assay, inferred by curator [GTRD, HTRI, ReMap, TRED]; PMID 29126285, 12695333, 27924024, 17202159, 22900683
- SARS2: chromatin immunoprecipitation assay, inferred by curator [GTRD, ReMap, TRED]; PMID 29126285, 27924024, 17202159
- CCKBR: chromatin immunoprecipitation assay, inferred by curator [GTRD, HTRI, ReMap, TRED]; PMID 29126285, 12695333, 27924024, 17202159, 22900683
- PRDM8: chromatin immunoprecipitation assay, inferred by curator [GTRD, HTRI, ReMap, TRED]; PMID 29126285, 12747840, 27924024, 17202159, 22900683
- AIMP2: chromatin immunoprecipitation assay, inferred by curator [GTRD, ReMap, TFactS_via_DoRothea, TRED]; PMID 29126285, 11085504, 22761861, 27924024, 17202159
- HEXIM1: chromatin immunoprecipitation assay, inferred by curator [GTRD, ReMap, TRED]; PMID 29126285, 27924024, 17202159
- FKBP2: chromatin immunoprecipitation assay, inferred by curator [GTRD, ReMap, TRED]; PMID 29126285, 27924024, 17202159
- TLX1: chromatin immunoprecipitation assay, inferred by curator [GTRD, TRRUST]; PMID 29087512, 27924024, 20618946
- BMI1: chromatin immunoprecipitation assay, inferred by curator [GTRD, ReMap, TRRUST]; PMID 27924024, 29087512, 29126285, 21856782
- H2AC18;H2AC19: chromatin immunoprecipitation array, chromatin immunoprecipitation assay, inferred by curator [GTRD, HTRI, ReMap, TRED]; PMID 29126285, 27924024, 18414489, 17202159, 22900683
- RPL18: chromatin immunoprecipitation assay, inferred by curator [GTRD, ReMap, TRED]; PMID 29126285, 27924024, 17202159
- GNL1: chromatin immunoprecipitation assay, inferred by curator [GTRD, ReMap, TRED]; PMID 29126285, 27924024, 17202159
- NDRG1: chromatin immunoprecipitation assay, inferred by curator [GTRD, ReMap, TRED, TRRUST]; PMID 29126285, 21976667, 27924024, 17202159, 29087512, 11936845
- PSMB7: chromatin immunoprecipitation assay, inferred by curator [GTRD, ReMap, TRED]; PMID 29126285, 27924024, 17202159
- STX16: chromatin immunoprecipitation assay, inferred by curator [GTRD, ReMap, TRED]; PMID 29126285, 27924024, 17202159
- MCM5: chromatin immunoprecipitation assay, inferred by curator [GTRD, ReMap, TRED]; PMID 29126285, 27924024, 17202159
- ASB1: chromatin immunoprecipitation assay, inferred by curator [GTRD, ReMap, TRED]; PMID 29126285, 27924024, 17202159
- HMGN2: chromatin immunoprecipitation assay, inferred by curator [GTRD, HTRI, ReMap, TFactS_via_DoRothea, TRED]; PMID 29126285, 12695333, 11085504, 22761861, 27924024, 17202159 and 1 more
- LAIR1: chromatin immunoprecipitation assay, inferred by curator [GTRD, HTRI, TRED]; PMID 17202159, 12747840, 27924024, 22900683
- GALT: chromatin immunoprecipitation assay, inferred by curator [GTRD, HTRI, ReMap, TRED]; PMID 29126285, 12695333, 27924024, 17202159, 22900683
- FASN: chromatin immunoprecipitation assay, inferred by curator [GTRD, HTRI, ReMap, TFactS_via_DoRothea, TRED]; PMID 29126285, 12695333, 22761861, 27924024, 17202159, 22900683 and 1 more
- AMPD3: chromatin immunoprecipitation assay, inferred by curator [GTRD, HTRI, ReMap, TRED]; PMID 29126285, 12695333, 27924024, 17202159, 22900683
- MCL1: chromatin immunoprecipitation assay, inferred by curator [GTRD, ReMap, TRED]; PMID 29126285, 27924024, 17202159
- AKAP9: chromatin immunoprecipitation assay, inferred by curator [GTRD, ReMap, TRED]; PMID 29126285, 27924024, 17202159
- RECQL5 (RecQ like helicase 5): chromatin immunoprecipitation assay, inferred by curator [GTRD, ReMap, TRED]; PMID 29126285, 27924024, 17202159
- LANCL1: chromatin immunoprecipitation assay, inferred by curator [GTRD, ReMap, TRED]; PMID 29126285, 27924024, 17202159
- ZFPL1: chromatin immunoprecipitation assay, inferred by curator [GTRD, ReMap, TRED]; PMID 29126285, 27924024, 17202159
- BAZ1B: chromatin immunoprecipitation assay, inferred by curator [GTRD, ReMap, TRED]; PMID 29126285, 27924024, 17202159
- HSP90AA2P: inferred by curator [HTRI, TFactS_via_DoRothea]; PMID 22761861, 12695333, 22900683, 14519204
- HNRNPUL1: chromatin immunoprecipitation assay, inferred by curator [GTRD, ReMap, TRED]; PMID 29126285, 27924024, 17202159
- PER1: chromatin immunoprecipitation assay, inferred by curator [GTRD, HTRI, ReMap, TRED]; PMID 29126285, 12695333, 27924024, 17202159, 22900683
- VEGFA: chromatin immunoprecipitation assay, inferred by curator [GTRD, KEGG_via_DoRothEA, ReMap, TRRUST]; PMID 29126285, 27899662, 18809243, 19398483, 27924024, 29087512
- NXT1 (nuclear transport factor 2 like export factor 1): chromatin immunoprecipitation assay, inferred by curator [GTRD, HTRI, ReMap, TRED]; PMID 29126285, 12747840, 27924024, 17202159, 22900683
- PDE6D: chromatin immunoprecipitation assay, inferred by curator [GTRD, ReMap, TRED]; PMID 29126285, 27924024, 17202159
- LAGE3: chromatin immunoprecipitation assay, inferred by curator [GTRD, ReMap, TRED]; PMID 29126285, 27924024, 17202159
- UBE2C: chromatin immunoprecipitation assay, inferred by curator [GTRD, HTRI, ReMap, TFactS_via_DoRothea, TRED, TRRUST]; PMID 29126285, 12747840, 22170434, 22761861, 27924024, 17202159 and 2 more
- WDR36: chromatin immunoprecipitation assay, inferred by curator [GTRD, HTRI, TRED]; PMID 17202159, 12747840, 27924024, 22900683
- SYK: chromatin immunoprecipitation assay, inferred by curator [GTRD, ReMap, TRED]; PMID 29126285, 27924024, 17202159
- APEX1: chromatin immunoprecipitation assay, inferred by curator [DoRothEA, GTRD, HTRI, ReMap, TFactS_via_DoRothea, TRED]; PMID 29126285, 31340985, 11983916, 12695333, 11085504, 22761861 and 5 more
- NOL3: chromatin immunoprecipitation assay, inferred by curator [GTRD, ReMap, TRED]; PMID 29126285, 27924024, 17202159
- CLCN2: chromatin immunoprecipitation assay, inferred by curator [GTRD, ReMap, TRED]; PMID 29126285, 27924024, 17202159
- FMR1: chromatin immunoprecipitation assay, inferred by curator [GTRD, ReMap, TRRUST]; PMID 9328468, 29087512, 29126285, 27924024
- CHEK1: chromatin immunoprecipitation assay, inferred by curator [GTRD, ReMap, TRRUST]; PMID 27924024, 29087512, 29126285, 23269272
- ITGB3BP: chromatin immunoprecipitation assay, inferred by curator [GTRD, ReMap, TRED]; PMID 29126285, 27924024, 17202159
- ZNF304: chromatin immunoprecipitation assay, inferred by curator [GTRD, HTRI, ReMap, TRED]; PMID 29126285, 12747840, 27924024, 17202159, 22900683
- KCNJ5: chromatin immunoprecipitation assay, inferred by curator [GTRD, ReMap, TRED]; PMID 29126285, 27924024, 17202159
- PPIF: chromatin immunoprecipitation assay, inferred by curator [ReMap, TFactS_via_DoRothea]; PMID 11983916, 29126285, 22761861
- SRSF5: chromatin immunoprecipitation assay, inferred by curator [GTRD, ReMap, TRED]; PMID 29126285, 27924024, 17202159
- XK: chromatin immunoprecipitation assay, inferred by curator [GTRD, ReMap, TRED]; PMID 29126285, 27924024, 17202159
- PTPN1: chromatin immunoprecipitation assay, inferred by curator [GTRD, ReMap, TRED]; PMID 29126285, 27924024, 17202159
- EXOSC8: chromatin immunoprecipitation assay, inferred by curator [GTRD, HTRI, ReMap, TFactS_via_DoRothea]; PMID 29126285, 12747840, 22761861, 27924024, 22900683
- UROD: chromatin immunoprecipitation assay, inferred by curator [GTRD, HTRI, ReMap, TRED]; PMID 29126285, 12695333, 27924024, 17202159, 22900683
- HNRNPA2B1: chromatin immunoprecipitation assay, inferred by curator [GTRD, HTRI, ReMap, TFactS_via_DoRothea, TRED, TRRUST]; PMID 29126285, 12747840, 12695333, 20010808, 22761861, 27924024 and 3 more
- MARS1: chromatin immunoprecipitation array, chromatin immunoprecipitation assay, inferred by curator [GTRD, HTRI, TRED]; PMID 17202159, 27924024, 22900683, 18414489
- RBM4: chromatin immunoprecipitation assay, inferred by curator [GTRD, ReMap, TRED]; PMID 29126285, 27924024, 17202159
- NME2: chromatin immunoprecipitation array, chromatin immunoprecipitation assay, inferred by curator [GTRD, HTRI, ReMap, TFactS_via_DoRothea, TRED]; PMID 29126285, 22761861, 27924024, 18414489, 17202159, 22900683 and 1 more
- FAH: chromatin immunoprecipitation assay, inferred by curator [GTRD, HTRI, ReMap, TRED]; PMID 29126285, 12695333, 27924024, 17202159, 22900683
- RPS13: chromatin immunoprecipitation assay, inferred by curator [GTRD, ReMap, TRED]; PMID 29126285, 27924024, 17202159
- DPM1 (dolichyl-phosphate mannosyltransferase subunit 1, catalytic): chromatin immunoprecipitation assay, inferred by curator [GTRD, ReMap, TRED]; PMID 29126285, 27924024, 17202159
- IRF2: chromatin immunoprecipitation assay, inferred by curator [GTRD, HTRI, ReMap, TRED]; PMID 29126285, 12695333, 27924024, 17202159, 22900683
- BCL2L12: chromatin immunoprecipitation assay, inferred by curator [GTRD, HTRI, ReMap, TRED]; PMID 29126285, 12695333, 27924024, 17202159, 22900683
- EIF3K: chromatin immunoprecipitation assay, inferred by curator [GTRD, ReMap, TRED]; PMID 29126285, 27924024, 17202159
- CRAT: chromatin immunoprecipitation assay, inferred by curator [GTRD, HTRI, ReMap, TRED]; PMID 29126285, 12747840, 27924024, 17202159, 22900683
- KLK10: chromatin immunoprecipitation assay, inferred by curator [GTRD, HTRI, ReMap, TRED]; PMID 29126285, 12747840, 27924024, 17202159, 22900683
- RXYLT1: chromatin immunoprecipitation assay, inferred by curator [GTRD, ReMap, TRED]; PMID 29126285, 27924024, 17202159
- RAB3A: chromatin immunoprecipitation assay, inferred by curator [GTRD, ReMap, TRED]; PMID 29126285, 27924024, 17202159
- EPRS1: chromatin immunoprecipitation assay, inferred by curator [GTRD, ReMap, TFactS_via_DoRothea]; PMID 22761861, 11983916, 29126285, 27924024
- CDK2: chromatin immunoprecipitation assay, inferred by curator [GTRD, ReMap, TRRUST]; PMID 29087512, 29126285, 27924024, 21384303
- PDK2: chromatin immunoprecipitation assay, inferred by curator [GTRD, ReMap, TRED]; PMID 29126285, 27924024, 17202159
- ASS1: chromatin immunoprecipitation assay, inferred by curator [GTRD, ReMap, TRRUST]; PMID 19934275, 29087512, 29126285, 27924024
- ARSB: chromatin immunoprecipitation assay, inferred by curator [GTRD, HTRI, ReMap, TRED]; PMID 29126285, 12695333, 27924024, 17202159, 22900683
- AKR7A2: chromatin immunoprecipitation assay, inferred by curator [GTRD, ReMap, TRED]; PMID 29126285, 27924024, 17202159
- SNRNP40: chromatin immunoprecipitation assay, inferred by curator [GTRD, ReMap, TRED]; PMID 29126285, 27924024, 17202159
- IL6: chromatin immunoprecipitation assay, inferred by curator [GTRD, ReMap, TRRUST]; PMID 19259613, 29087512, 29126285, 27924024
- MAD2L1 (mitotic arrest deficient 2 like 1): chromatin immunoprecipitation assay, inferred by curator [GTRD, ReMap, TRED]; PMID 29126285, 27924024, 17202159
- PTBP1: chromatin immunoprecipitation assay, inferred by curator [GTRD, ReMap, TRRUST]; PMID 29087512, 29126285, 27924024, 20010808
- SIM2: chromatin immunoprecipitation assay, inferred by curator [GTRD, HTRI, ReMap, TRED]; PMID 29126285, 12695333, 27924024, 17202159, 22900683
- IFNA1;IFNA13: chromatin immunoprecipitation assay, inferred by curator [ReMap, TRRUST]; PMID 29087512, 29126285, 16270532
- LTA4H (leukotriene A4 hydrolase): chromatin immunoprecipitation assay, inferred by curator [GTRD, HTRI, TFactS_via_DoRothea, TRED]; PMID 12808131, 12747840, 22761861, 27924024, 17202159, 22900683
- XRCC6: chromatin immunoprecipitation assay, inferred by curator [GTRD, ReMap, TRED]; PMID 29126285, 27924024, 17202159
- FECH: chromatin immunoprecipitation assay, inferred by curator [GTRD, HTRI, ReMap, TRED]; PMID 29126285, 12695333, 27924024, 17202159, 22900683
- H4C1;H4C2;H4C3;H4C4;H4C5;H4C6;H4C8;H4C9;H4C11;H4C12;H4C13;H4C14;H4C15;H4-16: chromatin immunoprecipitation assay, inferred by curator [GTRD, HTRI, ReMap, TRED]; PMID 29126285, 12747840, 12695333, 27924024, 17202159, 22900683
- HINT1: chromatin immunoprecipitation assay, inferred by curator [GTRD, HTRI, ReMap, TRED]; PMID 29126285, 12747840, 27924024, 17202159, 22900683
- HLA-B: chromatin immunoprecipitation assay, inferred by curator [GTRD, ReMap, TRRUST]; PMID 8206526, 29087512, 29126285, 27924024
- JUN: chromatin immunoprecipitation assay, inferred by curator [GTRD, HTRI, IntAct_via_DoRothEA, ReMap, TRED]; PMID 29126285, 2498162, 24234451, 12695333, 25303530, 22266862 and 4 more
- ASH2L (ASH2 like, histone lysine methyltransferase complex subunit): chromatin immunoprecipitation assay, inferred by curator [GTRD, ReMap, TRED]; PMID 29126285, 27924024, 17202159
- HMBS: chromatin immunoprecipitation assay, inferred by curator [GTRD, HTRI, ReMap, TRED]; PMID 29126285, 12695333, 27924024, 17202159, 22900683
- SLC25A28 (solute carrier family 25 member 28): chromatin immunoprecipitation assay, inferred by curator [GTRD, HTRI, ReMap, TRED]; PMID 29126285, 12747840, 27924024, 17202159, 22900683
- PA2G4: chromatin immunoprecipitation assay, inferred by curator [GTRD, ReMap, TRED]; PMID 29126285, 27924024, 17202159
- UBA52: chromatin immunoprecipitation assay, inferred by curator [GTRD, HTRI, ReMap, TRED]; PMID 29126285, 12695333, 27924024, 17202159, 22900683
- ODC1: chromatin immunoprecipitation assay, electrophoretic mobility shift assay, inferred by curator [GTRD, HTRI, ReMap, TFactS_via_DoRothea, TRED, TRRUST]; PMID 29126285, 22761861, 8262968, 27924024, 19789310, 17202159 and 4 more
- LAMB2: chromatin immunoprecipitation assay, inferred by curator [GTRD, HTRI, ReMap, TRED]; PMID 29126285, 12695333, 27924024, 17202159, 22900683
- RPL31: chromatin immunoprecipitation assay, inferred by curator [GTRD, ReMap, TRED]; PMID 29126285, 27924024, 17202159
- MAPK7 (mitogen-activated protein kinase 7): chromatin immunoprecipitation assay, inferred by curator [GTRD, ReMap, TRED]; PMID 29126285, 27924024, 17202159
- SLA: chromatin immunoprecipitation assay, inferred by curator [GTRD, HTRI, ReMap, TRED]; PMID 29126285, 12695333, 27924024, 17202159, 22900683
- NUTF2: chromatin immunoprecipitation assay, inferred by curator [GTRD, ReMap, TFactS_via_DoRothea]; PMID 22761861, 11983916, 29126285, 27924024
- IFNGR1: chromatin immunoprecipitation assay, inferred by curator [GTRD, ReMap, TRED]; PMID 29126285, 27924024, 17202159
- ZNF274: chromatin immunoprecipitation assay, inferred by curator [GTRD, ReMap, TRED]; PMID 29126285, 27924024, 17202159
- RBM15B: chromatin immunoprecipitation assay, inferred by curator [GTRD, ReMap, TRED]; PMID 29126285, 27924024, 17202159
- NLRP2: chromatin immunoprecipitation assay, inferred by curator [GTRD, TRED]; PMID 27924024, 17202159
- TOP1: chromatin immunoprecipitation assay, inferred by curator [GTRD, HTRI, ReMap, TRED]; PMID 29126285, 12695333, 27924024, 17202159, 22900683
- PKN2: chromatin immunoprecipitation assay, inferred by curator [GTRD, ReMap, TRED]; PMID 29126285, 27924024, 17202159
- PLSCR4: chromatin immunoprecipitation assay, inferred by curator [GTRD, ReMap, TRED]; PMID 29126285, 27924024, 17202159
- RPS6KA2: chromatin immunoprecipitation assay, inferred by curator [GTRD, ReMap, TRED]; PMID 29126285, 27924024, 17202159
- MCM3: chromatin immunoprecipitation assay, inferred by curator [GTRD, ReMap, TRED]; PMID 29126285, 27924024, 17202159
- COL4A1: chromatin immunoprecipitation assay, inferred by curator [GTRD, HTRI, ReMap, TRED]; PMID 29126285, 12695333, 27924024, 17202159, 22900683
- POLG2: chromatin immunoprecipitation assay, inferred by curator [GTRD, ReMap, TRED]; PMID 29126285, 27924024, 17202159
- ADGRE5: chromatin immunoprecipitation assay, inferred by curator [GTRD, TRED]; PMID 27924024, 17202159
- RAD54L: chromatin immunoprecipitation assay, inferred by curator [GTRD, ReMap, TRED]; PMID 29126285, 27924024, 17202159
- PARP1: chromatin immunoprecipitation assay, inferred by curator [GTRD, HTRI, ReMap, TRED]; PMID 29126285, 12695333, 27924024, 17202159, 22900683
- SARS1: chromatin immunoprecipitation assay, inferred by curator [GTRD, ReMap, TRED]; PMID 29126285, 27924024, 17202159
- MRPL40: chromatin immunoprecipitation assay, inferred by curator [GTRD, ReMap, TRED]; PMID 29126285, 27924024, 17202159
- DBP: chromatin immunoprecipitation assay, inferred by curator [GTRD, ReMap, TRED]; PMID 29126285, 27924024, 17202159
- NCBP1: chromatin immunoprecipitation assay, inferred by curator [GTRD, ReMap, TRED]; PMID 29126285, 27924024, 17202159
- SLC39A8: chromatin immunoprecipitation assay, inferred by curator [GTRD, ReMap, TRED]; PMID 29126285, 27924024, 17202159
- PCBD2: chromatin immunoprecipitation assay, inferred by curator [GTRD, HTRI, ReMap, TRED]; PMID 29126285, 12747840, 27924024, 17202159, 22900683
- DBI: chromatin immunoprecipitation assay, inferred by curator [GTRD, ReMap, TRED]; PMID 29126285, 27924024, 17202159
- THAP12: chromatin immunoprecipitation assay, inferred by curator [GTRD, ReMap, TRED]; PMID 29126285, 27924024, 17202159
- NTHL1: chromatin immunoprecipitation assay, inferred by curator [GTRD, HTRI, ReMap, TRED]; PMID 29126285, 12695333, 27924024, 17202159, 22900683
- PSMD7: chromatin immunoprecipitation assay, inferred by curator [GTRD, ReMap, TRED]; PMID 29126285, 27924024, 17202159
- RAB3GAP2: chromatin immunoprecipitation assay, inferred by curator [GTRD, ReMap, TRED]; PMID 29126285, 27924024, 17202159
